familial hypercholanemia 3
Caenorhabditis elegans, Alliance of Genome Resources disease annotations

A steroid inherited metabolic disorder characterized by onset of symptoms, including jaundice and failure to thrive, in early infancy that has material basis in homozygous or compound heterozygous mutation in the BAAT gene on chromosome 9q31.

Identifier: DOID:0061180
Synonyms: BAAT-RELATED CONDITION; BACD1; BILE ACID CONJUGATION DEFECT 1; FHCA3; Hypercholanemia, familial 3
Parent terms: is a autosomal recessive disease; is a Avitaminosis; is a Familial Hypercholanemia
Evidence codes: IEA electronic annotation

Associated genes (1):
- T05E7.1 (BAAT_C domain-containing protein): implicated via orthology, IEA based on BAAT (Hsa)
